hsa-miR-4747-3p
Homo sapiens, Enrichr library TargetScan microRNA 2017

Set type: predicted targets of a microRNA
Resource: http://www.targetscan.org/

Genes (1186):
A2ML1 A4GALT AARS2 ABCA2 ABCC1 ABCC10 ABCD1 ABI2 ABLIM3 ACADVL ACOX1 ACSBG1 ACSL6 ACTN3 ACVR2B ACVRL1 ADAT2 ADAT3 ADCK2 ADCY10 ADCY9 ADGRA2 ADGRG5 ADGRL1 ADIPOR2
ADORA1 AFG2A AGAP1 AGFG2 AGO1 AGPAT3 AGTRAP AIF1L AJAP1 AK2 ALDH1A3 ALDH1L2 ALPK3 ALS2CL AMMECR1L AMOTL2 AMPD2 ANAPC2 ANK1 ANKFY1 ANKRD13B ANKRD23 ANKRD31 ANKRD52 ANO7
ANTXR1 AP1S3 APH1B APOBEC3C APOBEC3D APOBEC3F APPBP2 AQP2 AQP5 ARF3 ARFIP2 ARHGAP27 ARHGAP31 ARHGEF18 ARHGEF35 ARHGEF37 ARHGEF9 ARID5A ARLN ARPC4 ARRB1 ASB5 ASTN2 ATG12 ATG13
ATG9A ATOH8 ATP2B2 ATP5MF-PTCD1 ATP6V1C1 ATXN7L3B B3GAT1 B3GNT6 B3GNT7 B4GALT5 B4GALT7 BAHCC1 BAIAP2L1 BAP1 BATF2 BAZ2B BBS1 BCL2 BCL7A BDH2 BEND3 BHLHE40 BICDL1 BMERB1 BMP8A
BRD3 BRD4 BRME1 BRPF3 BRWD1 BTBD9 BTRC C10orf105 C10orf53 C10orf67 C11orf21 C16orf86 C17orf107 C19orf12 C19orf25 C1GALT1 C1orf226 C1orf35 C1QC C2CD2 C6orf89 CA5B CABP7 CACFD1 CACNA1H
CACNG2 CACNG4 CADM3 CAMK2B CARD10 CASP3 CASP9 CBFA2T2 CCDC106 CCDC17 CCDC3 CCDC97 CCDC9B CCND3 CCNJ CD81 CD82 CD99L2 CDC14B CDC42EP2 CDC6 CDH24 CDH6 CDHR3 CDIPT
CDK6 CDS2 CDX1 CEACAM19 CEACAM21 CEBPE CELF5 CELSR3 CEMIP2 CEND1 CEP104 CEP63 CEP85L CFAP126 CFAP410 CHI3L1 CHMP2B CHRNA4 CHST3 CIB2 CIMAP1D CISD3 CKLF CLASP1 CLCN6
CLCN7 CLDN11 CLDN19 CLEC16A CLMB CLN8 CLSTN1 CLTC CNTFR CNTN2 COA7 COL12A1 COL9A3 COPRS COTL1 COX15 COX19 COXFA4L2 CPD CPLX2 CPNE3 CPNE7 CPTP CRACD CREB1
CREBBP CRIP3 CRTC1 CRTC2 CRX CSK CSNK1G1 CSRNP1 CSRNP3 CTIF CTNNBIP1 CTU1 CXCL12 CYB561 CYB561D2 CYB5R2 CYBC1 CYCSP5 CYP20A1 CYP26B1 CYP51A1 CYREN CYRIA DAAM2 DAGLA
DAZ1 DAZ2 DAZ3 DAZ4 DAZL DBF4B DBX2 DCDC1 DCLRE1B DCUN1D3 DDA1 DDX17 DDX19A DDX49 DENND11 DENND3 DEPDC1 DGAT2 DGCR2 DGKD DHRS12 DIXDC1 DLGAP1 DLGAP4 DNAAF8
DNAJB13 DNAJB5 DNAJC11 DOCK6 DPH1 DPM2 DRD2 DRG2 DUSP15 DUSP16 E2F2 EEPD1 EFNA2 EFNA3 EFNA5 EHBP1L1 EHMT2 EIF2AK1 EIF4EBP2 EIPR1 ELFN2 ELMO2 ELOVL7 EMC10 EMC8
EMD EMILIN2 ENC1 ENDOV ENGASE ENTREP2 EPB41 EPHA10 EPHB2 ERC2 ERG ERI3 ERMP1 ERVFRD-1 ESPN ESPNL ESRP1 ESYT1 ETFRF1 ETNK2 ETV1 EVI5L EXTL3 EYA4 FAAP100
FAIM2 FAM110A FAM111B FAM168B FAM194C FAM20A FAM217B FAM222B FAM228A FAM32A FAM43B FAM76A FANCA FANCC FAT3 FAXC FAXDC2 FBXL18 FBXL20 FBXL8 FBXO10 FBXO45 FBXW2 FBXW4 FBXW9
FCGRT FCHSD1 FCSK FFAR4 FGF11 FGF19 FHIP1A FHIP2B FIBCD1 FITM1 FKBP5 FKBP9 FLVCR2 FMO2 FN3KRP FOLR1 FOSL2 FOXE1 FRAS1 FSD1L FUNDC2 FUS FUT9 GAA GAB3
GAL3ST1 GALNT10 GAPDH GAPT GAS2L1 GATA6 GATAD2B GCHFR GCK GDPD5 GFER GFOD1 GGA1 GGACT GINS1 GIPR GIT2 GJD3 GM2A GMEB1 GNAZ GNG7 GOLGA7B GOLM1 GP1BB
GPA33 GPCPD1 GPIHBP1 GPLD1 GPR153 GPR156 GPR68 GPRIN1 GPRIN3 GPSM1 GPT2 GRAMD2A GRAMD4 GRAP GRIA2 GRK2 GRPEL2 GRSF1 GSG1 GSPT1 GSTM4 GTF2H5 GTPBP1 GUCD1 H2AX
H6PD HABP4 HACL2 HAPLN2 HCN4 HDAC11 HDAC5 HDLBP HEATR9 HES2 HIF1AN HIF3A HIP1R HJV HK1 HLA-E HLX HMBS HMX1 HNF1A HNF1B HNRNPA1 HNRNPA1L2 HNRNPA3 HOXB4
HOXB8 HOXB9 HOXC11 HOXC9 HOXD3 HOXD4 HPCAL1 HPN HS6ST1 HS6ST3 HSPA12A HSPBP1 HTT IBA57 ICE2 ICMT IFNGR2 IFT140 IGHMBP2 IGSF9B IL10RA IL17D IL17RA IL17RD IL17REL
IL1R1 ILF3 INAVA INKA2 INPP5D INPP5F INPPL1 INSYN2A INTS10 IP6K1 IPO9 IQCE IQSEC3 IRAK3 IRF1 IRF4 IRF5 IRX4 ISLR2 ITGA3 ITGA4 ITGA6 ITPRID2 ITSN2 IVD
IYD JADE2 JAKMIP3 KATNIP KAZN KCNIP2 KCNJ13 KCNK15 KCNK4 KCNQ2 KCNS1 KCTD10 KCTD15 KCTD16 KCTD17 KCTD5 KIAA1755 KIF13B KIF1A KIF3A KIF3C KLC1 KLC2 KLF12 KLF13
KLF16 KLF6 KLHDC7B KLHDC8A KLHL18 KLHL21 KLLN KMT2D KMT5A KNDC1 KRT77 KSR2 L2HGDH LAD1 LARP4B LBR LCMT1 LDLRAD4 LDOC1 LGALS8 LGSN LHFPL3 LIM2 LIMK1 LIMK2
LINC02908 LLGL1 LLGL2 LMLN LMO1 LMX1A LONRF2 LPAR4 LPCAT1 LRP4 LRPAP1 LRPPRC LRRC15 LRRC18 LRRC27 LRRC75A LRRK1 LSM14A LTA LTBP4 LY9 LYNX1 LYPLA2 LZTR1 LZTS2
LZTS3 MAFG MAGEA5P MAK16 MAP2K7 MAP3K21 MAP3K3 MAP4 MAP4K2 MAPK11 MAPK13 MAPKAPK3 MAZ MBOAT7 MBTPS2 MCAM MCEMP1 MCM9 MCPH1 MCRIP1 MCTS1 MDFI MEAK7 MED15 MED18
MED29 MEF2D MEGF9 MESD METTL16 MEX3A MFAP2 MFAP5 MFN2 MFSD2A MGAT3 MGAT4A MGLL MIEF1 MIER2 MINK1 MKNK2 MKX MLXIP MLXIPL MMACHC MME MMP2 MNT MPP3
MPPED1 MRC2 MRFAP1 MRGPRF MROH6 MRPS25 MRTFB MS4A15 MSC MTERF1 MTHFSD MTR MTRF1L MTUS2 MUC20 MUC5B MXD3 MYF5 MYL11 MYLIP MYORG MYOZ3 MYRF MYSM1 MZB1
N4BP1 NACC2 NALF2 NANOS1 NANOS2 NANP NAP1L1 NBL1 NCAPG NCBP3 NEO1 NEURL1 NEURL1B NEUROD2 NF1 NFAM1 NFASC NFATC2IP NFATC4 NFE2L1 NFIX NFX1 NHLH1 NIPA1 NKAPD1
NKX2-2 NKX2-3 NKX2-5 NKX3-1 NLN NME6 NMT1 NOL9 NOS3 NOTCH3 NPC1L1 NPPA NPR3 NPRL3 NR5A1 NSD1 NSD2 NTN1 NTNG1 NTRK2 NTSR1 NUBP2 NUDCD3 NUP133 NUP188
NUP58 NUP98 NXPE3 NXPH3 OAS3 OAZ2 OLFM4 OLIG1 OPHN1 OR13A1 OR6A2 ORAI2 ORAI3 OS9 OSBPL1A OSBPL2 OSR1 OTOS OTUD5 OTULIN OTULINL OTX2 OXGR1 PADI1 PAFAH1B1
PAFAH2 PAQR6 PARD3B PARM1 PARS2 PARVA PATJ PCDHA9 PCDHB9 PCGF2 PCGF5 PCMTD1 PDCD1 PDCD1LG2 PDE4A PDE4C PDE7A PDGFC PDGFRB PDRG1 PDX1 PEA15 PELI3 PER3 PEX5
PFDN1 PFKFB3 PGK1 PGM5 PGR PHAX PHC3 PHETA1 PHETA2 PHF21B PHF24 PHGDH PHKG2 PHLDA3 PHOX2B PHYHIP PI15 PI4KB PIGT PIK3R3 PIP5K1C PITPNM2 PITPNM3 PITX1 PKHD1
PKP1 PLA2G2F PLA2G4E PLAC8 PLCB2 PLCXD3 PLD6 PLEKHG4B PLEKHM2 PLIN4 PLXNA2 PMPCB PNCK PNMA2 PNP POLA2 POLI POLR1D POLR1G POLR2C POLR3H POM121 POM121C PORCN POU2AF1
POU2F1 PPARA PPARGC1A PPP1R13L PPP1R9A PRC1 PRDM13 PRDM15 PRKCB PRKCE PRMT2IP PRR18 PRR23C PRR27 PRRT2 PSAP PSAPL1 PSD4 PTCD1 PTGFRN PTGIS PTGR2 PTP4A1 PTPN1 PTPN3
PTPRN PTPRT PXMP4 PXN QSOX2 RAB11FIP3 RAB11FIP4 RAB22A RAB28 RAB2A RAB36 RAB37 RAB3A RAB3B RAB3IL1 RAB3IP RAB40C RAB5B RABGAP1 RAD9A RAI1 RALGAPA2 RAP1GAP2 RAPGEF3 RARA
RASA4 RAVER1 RAVER2 RBBP6 RBFOX3 RBM33 RBPJL RCC1 RCC2 REEP2 REG4 RELT REXO1 REXO1L1P RGS19 RGS6 RGS9BP RHBDL3 RHEB RHO RHOB RHOF RHOV RIC8A RIC8B
RIMKLA RIMS3 RIMS4 RND1 RNF128 RNF141 RNF166 RNF213 RNF216 RNF224 RNMT ROM1 RPP25L RPS6KB1 RSPO1 RTL8B RUFY3 RUNX1 RXRA S100A3 SACK1G SAE1 SAMD12 SAMD14 SARM1
SAV1 SBNO1 SCAMP1 SCARB2 SCN2B SCRN1 SCRT1 SDF4 SDHAF1 SEC14L2 SEC14L3 SEC16A SEC61A2 SEMA3G SEMA4C SEMA6C SEPTIN11 SEPTIN8 SERINC2 SERINC5 SERPINB9 SETBP1 SEZ6L SGPP1 SGSM1
SGSM2 SGSM3 SH2D6 SH3GL1 SH3KBP1 SH3PXD2A SHANK2 SHC2 SHFL SHISA2 SHISA6 SHOX SHOX2 SHROOM4 SIDT2 SIGMAR1 SIN3A SIPA1L3 SIRT2 SLC12A5 SLC12A7 SLC16A2 SLC22A23 SLC23A1 SLC24A4
SLC25A1 SLC25A22 SLC25A38 SLC25A45 SLC29A3 SLC29A4 SLC2A1 SLC2A10 SLC30A2 SLC35D4 SLC35E2A SLC37A2 SLC38A10 SLC38A12 SLC4A4 SLC50A1 SLC5A12 SLC60A1 SLC6A17 SLC6A19 SLC6A7 SLC6A8 SLC8A1 SLCO3A1 SMAD7
SMARCD1 SMARCD2 SMCR8 SMDT1 SMG1 SMIM8 SMOC1 SMPD3 SMYD5 SNAPC2 SNAPC4 SNF8 SNRK SNTA1 SNX20 SNX30 SNX9 SORBS2 SOX11 SOX12 SOX15 SP8 SPEG SPHK2 SPI1
SPIB SPN SPNS1 SRC SRCIN1 SRGAP1 SRGAP2 SRPRA SRRM4 SRSF2 SRSF6 SSBP4 SSC4D SSRP1 SSTR2 SSTR3 ST3GAL2 ST6GAL1 STARD8 STAT6 STBD1 STIM1 STK24 STK4 STN1
STON1 STRA6 STRIP2 STS STUM STX17 STX18 STX1B SUDS3 SUPT16H SUPT7L SURF6 SUSD6 SVOP SYNDIG1L SYNGR1 SYNM SZT2 TACSTD2 TANC2 TASP1 TBC1D20 TBC1D22A TBC1D24 TBX2
TCOF1 TCP10L TEDDM1 TERF1 TET3 TFAP2B TGFB1I1 THAP3 THBD THEM6 THY1 TIGIT TIMM29 TIMM50 TLCD3B TLK2 TLN2 TLX3 TMC2 TMC8 TMED1 TMED5 TMEM106A TMEM132E-DT TMEM154
TMEM167B TMEM18 TMEM184A TMEM201 TMEM52 TMEM59L TMEM63C TMOD2 TNF TNFRSF8 TNFSF12 TNFSF4 TNS1 TNS3 TNS4 TOP3A TOR1AIP2 TOR4A TP53TG3B TPCN1 TRAF1 TRAF3 TRAF4 TRAF6 TRAFD1
TRAM2 TRIM11 TRIM14 TRIM39 TRIM40 TRIM44 TRIM62 TRMT10B TRMT61A TRPS1 TSC22D3 TSGA13 TSKU TSPAN11 TSPAN6 TSPEAR TSPYL1 TSPYL5 TSPYL6 TTC33 TTC36 TTC7A TUSC2 TXN2 TXNRD3
TYW1B UBE2J2 UBE2L3 UBE2M UBE2W UBTD1 UHRF1 ULK3 ULK4 UPF1 UQCRB URB1 USB1 USP15 USP37 UTP14C UTP25 UVRAG UVSSA VASH1 VAT1 VCP VEPH1 VGF VOPP1
VPS25 VPS26B VPS37D VTI1A VWA1 WASF2 WASF3 WBP1L WDFY1 WDR4 WNT7B XAF1 XCR1 XK XRCC3 XRN1 YIPF2 YKT6 YRDC ZBTB40 ZBTB42 ZBTB45 ZBTB47 ZBTB7C ZC3H12B
ZC3H12D ZC3H4 ZCCHC24 ZER1 ZFP41 ZFR2 ZFTA ZFYVE26 ZKSCAN3 ZMIZ1 ZNF106 ZNF202 ZNF251 ZNF280C ZNF304 ZNF346 ZNF362 ZNF395 ZNF398 ZNF417 ZNF500 ZNF512B ZNF559 ZNF568 ZNF587
ZNF609 ZNF655 ZNF740 ZNF746 ZNF747 ZNF780A ZNF780B ZNRF1 ZSCAN1 ZSWIM7 ZXDC
